Ago2 (argonaute RISC catalytic subunit 2)
Mus musculus, TransmiR v3, ChIP-seq

Level 1: binding at a predicted promoter (2):
- mmu-mir-101c
- mmu-mir-6236
